Gene set: Non St Segment Elevation Myocardial Infarction
Species: Homo sapiens
Database: Harmonizome dataset DisGeNET Gene-Disease Associations
Link: https://www.disgenet.org/browser/0/1/0/C1536221
Set type: disease
Association: gene-disease associations curated from genetic association studies
Measurement: genetic association by data aggregation from genome-wide association and other genetic association studies

Genes (18):
TNNI3, ATM, AHR, CRP, PTX3, SULT1E1, ACE, APOA1, SERPINA5, FASTK, AGT, CYP2C19, NUCB2, LCN2, VPS51, P2RY12, NPPB, INSRR
